GO term: nuclear pore central transport channel
Species: Canis lupus familiaris
Database: Gene Ontology annotations
Description: The central substructure of the nuclear pore complex (NPC), through which nucleocytoplasmic transport of RNAs, proteins and small molecules occurs. The central transport channel is filled with FG-nucleoporins, which form a selective barrier and provide a series of binding sites for transporter proteins. Characterized S. cerevisiae FG-nucleoporins include Nup159p, Nup145Np, Nup116p, Nup100p, Nsp1p, Nup57p, Nup49p, Nup42p, Nup53p, Nup59p/Asm4p, Nup60p and Nup1. Characterized vertebrate FG-nucleoporins include Nup214, Nup98, Nup62, Nup54, Nup58/45, NLP1, and Nup153.
Identifier: GO:0044613
Synonyms: nuclear pore central channel; nuclear pore central plug; nuclear pore transport channel
Parent terms: is a nuclear protein-containing complex; part of nuclear pore
Aspect: cellular component
Evidence codes: IBA biological aspect of ancestor; IEA electronic annotation

Genes annotated directly (7):
- LOC609753 (nuclear transport factor 2-like): part of, IBA
- NUP35 (nucleoporin 35): part of, IBA; IEA
- NUP54 (nucleoporin 54): part of, IEA
- NUP62 (nucleoporin 62): part of, IBA; IEA
- NUP62CL (nucleoporin 62 C-terminal like): part of, IEA
- NUTF2 (nuclear transport factor 2): part of, IBA
- NXT2 (nuclear transport factor 2 like export factor 2): part of, IBA
